positive regulation of synapse maturation
Homo sapiens, Harmonizome dataset GO Biological Process Annotations 2023

Any process that increases the extent of synapse maturation, the process that organizes a synapse so that it attains its fully functional state. (Gene Ontology, GO_0090129)

Link: http://amigo.geneontology.org/amigo/term/GO_0090129
Set type: biological process
Association: gene-biological process associations from curated gene annotations
Measurement: association by literature curation

Genes (9):
- ADGRL1 (adhesion G protein-coupled receptor L1)
- ANAPC2 (anaphase promoting complex subunit 2)
- CAMK2B (calcium/calmodulin dependent protein kinase II beta)
- CDC20 (cell division cycle 20)
- DAB2IP (DAB2 interacting protein)
- NEURL1 (neuralized E3 ubiquitin protein ligase 1)
- NEUROD2 (neuronal differentiation 2)
- NRXN1 (neurexin 1)
- RELN (reelin)
